Disease: bullous pemphigoid
Species: Homo sapiens
Database: Alliance of Genome Resources disease annotations
Description: A pemphigoid that is characterized by large blisters.
Identifier: DOID:8506
Synonyms: autoimmune bullous skin disease
Parent terms: is a pemphigoid
Evidence codes: IDA direct assay; IEA electronic annotation; IEP expression pattern

Associated genes (6):
- F2 (coagulation factor II, thrombin): marker, IEP PMID:21488867
- VEGFA (vascular endothelial growth factor A): marker, IEP PMID:7738351
- CCL26 (C-C motif chemokine ligand 26): marker, IEP PMID:21881593
- ICAM1 (intercellular adhesion molecule 1): marker, IEP PMID:1377725
- COL17A1 (collagen type XVII alpha 1 chain): implicated via orthology, IEA based on Col17a1 (Mmu)
- IL2 (interleukin 2): implicated, IDA PMID:1973607
